Organism: Xenopus tropicalis
Source: Alliance of Genome Resources disease annotations
Further genes annotated only to more specific terms: 346
Evidence codes: IEA electronic annotation

Associated genes (7):
- dctn1 (dynactin subunit 1): marker via orthology, IEA based on Dctn1 (Rno)
- dctn2 (dynactin subunit 2): marker via orthology, IEA based on Dctn2 (Rno)
- kif1b (kinesin family member 1B): marker via orthology, IEA based on Kif1b (Rno)
- snca (synuclein alpha): implicated via orthology, IEA based on SNCA (Hsa)
- myo5a (myosin VA): implicated via orthology, IEA based on Myo5a (Rno)
- lrrk2 (leucine-rich repeat kinase 2): implicated via orthology, IEA based on Lrrk2 (Rno)
- kif1a (kinesin family member 1A): marker via orthology, IEA based on Kif1a (Rno)

Disease: synucleinopathy
A neurodegenerative disease that is characterized by the abnormal accumulation of aggregates of alpha-synuclein protein in neurons, nerve fibres or glial cells.
Identifier: DOID:0050890
Synonyms: alpha synucleinopathies; alpha-synucleinopathy; alpha synuclein pathologies; alpha synuclein pathology; a-synucleinopathies; a-synucleinopathy
Parent terms: is a neurodegenerative disease; is a Proteostasis Deficiencies
Child terms with annotated genes: Parkinson's disease (334); multiple system atrophy (23)
